microRNA set: GO0045636 positive regulation of melanocyte differentiation
Species: Homo sapiens
Database: miEAA, miRWalk GO mature

microRNAs (45):
- hsa-miR-21-5p
- hsa-miR-34c-5p
- hsa-miR-96-5p
- hsa-miR-17-5p
- hsa-miR-204-5p
- hsa-miR-24-2-5p
- hsa-miR-34a-5p
- hsa-miR-449a
- hsa-miR-143-3p
- hsa-miR-181d-5p
- hsa-miR-630
- hsa-miR-29c-3p
- hsa-miR-153-3p
- hsa-miR-365a-3p
- hsa-miR-125b-5p
- hsa-miR-103a-3p
- hsa-miR-375-3p
- hsa-miR-16-5p
- hsa-miR-195-5p
- hsa-miR-34b-3p
- hsa-miR-182-5p
- hsa-miR-34b-5p
- hsa-miR-181a-5p
- hsa-miR-15b-5p
- hsa-miR-181b-5p
- hsa-miR-148a-3p
- hsa-miR-20a-5p
- hsa-miR-192-5p
- hsa-miR-296-5p
- hsa-miR-196b-5p
- hsa-miR-136-5p
- hsa-miR-29b-3p
- hsa-miR-222-3p
- hsa-miR-15a-5p
- hsa-miR-1-3p
- hsa-miR-200b-3p
- hsa-miR-215-5p
- hsa-miR-451a
- hsa-miR-29a-3p
- hsa-miR-181c-5p
- hsa-miR-7-5p
- hsa-miR-185-5p
- hsa-miR-429
- hsa-let-7a-5p
- hsa-miR-200c-3p
